Transcription factor: ZNF585B (zinc finger protein 585B)
Species: Homo sapiens
Database: ChEA3 tissue library, retina
Content: genes co-expressed with the factor in samples of this tissue

Co-expressed genes (300):
ZNF571, ZNF44, ZNF506, ZNF383, ZNF562, GPR82, APOL4, REL, CFAP54, L2HGDH, AC079753.4, MX2, KCNJ6, TOGARAM2, LINC02898, GNRHR2, GSTO2, HELB, RP11-159F24.2, SLC35E3, FAM47E, ANKRD20A19P, REXO1L1P, DNAH3, HHLA2,
SLC19A3, CYB5R4, AL023806.1, GBP4, RP11-153M7.3, CCDC122, SLC9A4, ZNF670-ZNF695, FBXO15, MYLK3, SCIMP, OPHN1, PPIAL4G, TMEM182, HHLA1, WDPCP, TMC2, ANKLE1, FTO, SHC4, ATP9B, CFAP69, C4orf36, ERVW-1, ABHD12B,
ACSM2A, VWA3B, TMEM212, MTRFR, CALB1, AC073065.3, XAF1, LIMS3, CD1A, ACSM2B, MTND5P32, SCGB3A2, AC009299.4, MUC3A, XKR9, ZNF519, GRIN2B, POTEC, ALG11, SPTLC3, CFAP92, KLF8, MYORG, KCNJ15, TPH2,
RP11-74M13.4, NECTIN4-AS1, OLA1P3, C12orf76, CYSLTR1, SPINK1, ZNF675, WHAMMP2, CCDC125, FCRL5, CORIN, PPP5D1P, GYG2P1, VNN3P, TPM3P9, CYB5R5, ORC4, HERC2P5, KIF6, EPB41L4A, MGAT4C, PARP15, HERC2P8, KCNMB1, WTIP,
SHISA9, ZSCAN30, GABRP, PLA2G7, GOLGA2P11, STK33, ABCC9, CCDC144A, RPL3L, CCDC30, POU2AF1, GRAMD4P3, NFX1, OR4A14P, TEX9, CYP46A1, C5AR1, AL596220.1, ASTN2, ACSF3, MTO1, WFDC11, CTC-281F24.3, ANKRD26P1, POTEB,
RP11-307A17.2, TAC4, SEC14L6, SULT1B1, FBXO24, KLRD1, TCAF2, SHISAL2A, CACNB4, ACKR2, TBC1D32, ZNF347, FAM228B, SPC25, MACC1, DYNAP, PTPRC, TIGIT, CHST12, NAALADL2, FAM169BP, C10orf53, NXNL2, HYKK, BTNL9,
TDRD12, MPV17L, GALR1, ITK, IQCF3, MTCO3P13, WHAMMP3, KLHL33, RP11-566K19.12, PIK3C2G, AL356289.1, RP11-1217F2.17, ZNF480, LST1, PNLIPRP1, AL138479.3, C16orf54, HNRNPA1P54, KIR3DX1, MTCO3P31, ZNF493, AKR1B15, GIMAP1, ASB3, RP11-526A4.1,
FCGR2B, ADAMTS4, CACNA1A, SLFN12L, ATP10B, RP5-1000K24.2, TBC1D8B, OR11A1, TNFRSF9, PCDHA4, MORC4, OR7E94P, SIGLEC10, IGFL2, SEL1L2, LRTOMT, SKINT1L, KLHL6, GLIPR1L2, MAB21L3, S100A7A, SLC14A2, MROH7, CCDC144BP, CLEC4E,
ANKRD36BP2, AC004980.9, THUMPD1, SLC11A1, CCT6B, UGT2B15, CFAP251, AL354828.1, COL28A1, RP11-504P24.3, ZNF829, MYOM3, ANKRD20A3P, FGF13, CECR7, ADAM29, FAM120C, TMPRSS11BNL, INO80C, ADAM32, ZC3H11D, ZNF630, CPN2, RP11-421K23.1, MTND6P14,
IFIT2, CCDC169, CASP10, CHMP1B2P, C4BPB, CMSS1, AP4S1, SCIN, SIGLEC8, UTS2B, MS4A10, RP4-771M4.2, MCOLN2, ATP5F1AP10, PLEKHD1, RPL23AP82, GLRA3, ABO, USP17L11, FRK, MTCO1P1, ATP5MGL, UGT1A1, OLR1, MUC4,
NCKAP1L, ASB4, TPTEP1, HYAL4, CRYBB2P1, ALPK1, SH2D3A, IKZF3, ZNF19, CDH26, KPNA5, MTCO3P17, CCL5, FSIP2, TPM4P1, ADH4, OR7A5, LCLAT1, HTN1, CCL28, SRD5A1, SPATA6L, NLRP8, HTN3, EPPIN,
RP11-455G16.1, TRPV3, ZNF365, RPS6KA5, SPATA17, MUC12, SLC16A7, PMM2, KYNU, KRT26, ADGRE2, MTND2P13, EYA3, KCNV1, CYP2B6, ANKEF1, MTND5P11, CNR2, SFT2D2, AC008072.1, PRLHR, SFTPB, CTD-3088G3.8, KATNAL2, CDC20B
